cell-cell junction assembly
Xenopus laevis, Gene Ontology annotations

The aggregation, arrangement and bonding together of a set of components to form a junction between cells.

Identifier: GO:0007043
Synonyms: intercellular junction assembly
Parent terms: is a cell junction assembly; is a cell-cell junction organization
Child terms with annotated genes: adherens junction assembly (2); apical junction assembly (6); tight junction assembly (7)
Aspect: biological process
Evidence codes: ISS sequence or structural similarity

Genes annotated directly (1):
- flcn.S (folliculin S homeolog): acts upstream of or within, ISS

Further genes annotated to more specific terms (9):
- ocln.L (occludin L homeolog)
- ildr1.L (immunoglobulin-like domain containing receptor 1 L homeolog)
- slc39a9.S (solute carrier family 39 member 9 S homeolog)
- ocel1.2.S (occludin/ELL domain containing 1 gene 2 S homeolog)
- ocel1.2.L (occludin/ELL domain containing 1 gene 2 L homeolog)
- znf703.S (zinc finger protein 703 S homeolog)
- znf703.L (zinc finger protein 703 L homeolog)
- slc39a9.L (solute carrier family 39 member 9 L homeolog)
- ocln.S (occludin S homeolog)
